MELK (maternal embryonic leucine zipper kinase)
Homo sapiens, KEA3, mentha library

Content: binding partners from mentha

Interacting proteins (56):
- PROZ (protein Z, vitamin K dependent plasma glycoprotein)
- CDC25B (cell division cycle 25B)
- CBY1 (chibby 1, beta catenin antagonist)
- DENND1A (DENN domain containing 1A)
- BCL2L14 (BCL2 like 14)
- FAM110A (family with sequence similarity 110 member A)
- TESK2 (testis associated actin remodelling kinase 2)
- KCTD3 (potassium channel tetramerization domain containing 3)
- MAST3 (microtubule associated serine/threonine kinase 3)
- LIMA1 (LIM domain and actin binding 1)
- CGN (cingulin)
- SRSF12 (serine and arginine rich splicing factor 12)
- CD79B (CD79b molecule)
- ANKRD34A (ankyrin repeat domain 34A)
- SH3PXD2A (SH3 and PX domains 2A)
- USP21 (ubiquitin specific peptidase 21)
- P4HA2 (prolyl 4-hydroxylase subunit alpha 2)
- EIF4E2 (eukaryotic translation initiation factor 4E family member 2)
- KIF13B (kinesin family member 13B)
- PPM1H (protein phosphatase, Mg2+/Mn2+ dependent 1H)
- ZNF622 (zinc finger protein 622)
- RHPN1 (rhophilin Rho GTPase binding protein 1)
- IL13RA2 (interleukin 13 receptor subunit alpha 2)
- PLAUR (plasminogen activator, urokinase receptor)
- HAVCR2 (hepatitis A virus cellular receptor 2)
- ZNG1A (Zn regulated GTPase metalloprotein activator 1A)
- MBP (myelin basic protein)
- BABAM1 (BRISC and BRCA1 A complex member 1)
- SYDE1 (synapse defective Rho GTPase activating protein 1)
- FAM53C (family with sequence similarity 53 member C)
- HDAC4 (histone deacetylase 4)
- CDC5L (cell division cycle 5 like)
- LRFN1 (leucine rich repeat and fibronectin type III domain containing 1)
- RTKN (rhotekin)
- GIGYF1 (GRB10 interacting GYF protein 1)
- DENND4C (DENN domain containing 4C)
- SNX21 (sorting nexin family member 21)
- MAGI1 (membrane associated guanylate kinase, WW and PDZ domain containing 1)
- LMNB1 (lamin B1)
- DCLK1 (doublecortin like kinase 1)
- AGAP1 (ArfGAP with GTPase domain, ankyrin repeat and PH domain 1)
- CDK16 (cyclin dependent kinase 16)
- STK16 (serine/threonine kinase 16)
- MAPKAP1 (MAPK associated protein 1)
- SIPA1L1 (signal induced proliferation associated 1 like 1)
- ZBTB21 (zinc finger and BTB domain containing 21)
- PRG2 (proteoglycan 2, pro eosinophil major basic protein)
- SRGAP2 (SLIT-ROBO Rho GTPase activating protein 2)
- RAB3IP (RAB3A interacting protein)
- KSR1 (kinase suppressor of ras 1)
- ZNF638 (zinc finger protein 638)
- PCDHGA5 (protocadherin gamma subfamily A, 5)
- MLST8 (MTOR associated protein MLST8)
- SPACA1 (sperm acrosome associated 1)
- MELK (maternal embryonic leucine zipper kinase)
- FAM110B (family with sequence similarity 110 member B)
